# negative regulation of platelet aggregation

Organism: Danio rerio
Source: Gene Ontology annotations
Aspect: biological process
Evidence codes: IEA electronic annotation

Any process that decreases the rate, frequency or extent of platelet aggregation. Platelet aggregation is the adhesion of one platelet to one or more other platelets via adhesion molecules.

Genes annotated directly (1):
- tmx1 (thioredoxin-related transmembrane protein 1): involved in, IEA

Identifier: GO:0090331
Parent terms: is a negative regulation of platelet activation; is a negative regulation of homotypic cell-cell adhesion; is a regulation of platelet aggregation
Regulates: negatively regulates platelet aggregation
